Set: POU2F1 27270436 ChIP-Seq VCaP Human Prostate Carcinoma
Species: Homo sapiens
Database: Enrichr library ChEA 2022
Study: PMID:27270436
Set type: target genes near binding peaks of a transcription factor in ChIP experiments
Resource: https://maayanlab.cloud/chea3/

Genes (933):
JAG1 LGR4 SLC67A2 RSL24D1 ATP1B2 TMEM230 CACYBP USHBP1 RAB3A LYN CDKAL1 ESYT2 SPATA13 SNX11 ZFP36L2 RRAS KLC2 NOA1 NBPF1 ID3 FRS2 SPRY1 CUTA ANKRD13A H2AC11
KMT5C MAP4K4 EHBP1L1 POLR2A DRAP1 FAU ZBTB7C PRKRIP1 SLC29A2 MCCC1 TP53INP1 ZNHIT2 LRP10 TRIM41 CUL4B MYO5C H2AC15 TBC1D3 PRC1 PLEKHG2 SREBF2 H4C3 H2AC6 ST6GALNAC1 RFESD
ZNF613 MALT1 DHRS12 CLSTN3 SLC36A4 SRF NAXD TOP2A RNF169 TET2 CAND1 GRN CEP85L THAP12 SART1 RPS19 WDR89 GGPS1 AOPEP HMGB2 PKNOX1 MARCKS TNFAIP1 PHF14 ZBTB11
EPN1 STAC3 ATF7IP PIP5K1A STX7 CTNND1 EIF2B5 IGSF8 CARS2 HSP90B1 RRAS2 ZNF385A RASSF6 H2AC8 NELFE LTBR ZNF839 KDM2A ATL1 PHACTR4 CENPX MRPL51 RSRC1 PIGQ HSP90AB1
STIP1 DYNLRB1 ING3 SLC11A2 APH1B ZNF26 MTHFD2 BABAM1 CDON TCHP TSPAN8 HMGB3 DCPS KAT6B CCDC88B SF3B2 AGAP5 CKS1B H2BC6 H3C6 GABARAPL1 ZNF566 MIER1 CCS ID2
PARD3B RXRB TSPAN13 EEIG1 CELF6 CLSTN2 ECE1 STT3A ZMIZ2 TRIM44 RAB20 DNAJC25 KDM2B NPHP4 TRIM7 SDHAF3 HNRNPC LYPLA1 CRAT TTLL6 KPNB1 POP5 NAP1L4 MID1IP1 PODXL
H2AC16 XRCC6 KIAA1191 PRPF8 SESN3 NDUFV3 H2BC8 DIPK2A SWI5 H2BC5 ZNF580 ARID1A INO80C NUDT8 YY1AP1 TM9SF2 HPCAL4 RNF24 EEF1G CYP2U1 SIN3A IFRD1 PRKAG1 PSMB2 SF1
TRMT112 PCGF6 FBXO34 XPO1 TMTC1 CBX5 IRF3 CISD1 MAPK1IP1L CGN TXK DUSP14 PDP1 ZCCHC24 LRRC1 CENPE AMER1 ZHX3 TMEM259 TNRC6B YIF1A RBM6 UNK MANBAL ERCC2
VPS45 TARP ADGRB2 ZNF436 PDGFRA RUVBL2 GSC ZFP62 ZNF227 COX18 RTN3 MKNK2 ARF4 GPR137 ARHGAP5 H2AC21 IFIH1 H3C4 LRRK1 DNAJC22 LMO7 APOBEC3D ASB9 ARHGEF7 CFL1
H1-10 FKBP14 UBAP2 LENG9 SINHCAF PDE9A RSRC2 HDAC11 CSTB IFT172 INTS6L LSR H2AJ USP16 RUFY3 MAP3K13 NOP56 MOB4 CLDN8 ZNF446 LMAN2 AKT2 SNX25 SUPV3L1 SLC38A1
AKIRIN1 ITSN1 ZNF318 COX8A TMEM134 EHD4 NFXL1 ADK RRP15 RNASEH2C PPP6R1 PSMD8 SARS1 CCP110 PIP4P1 SPDEF PRDM15 SLC2A8 RPS16 MMP17 RCHY1 ALG6 OPRK1 KDSR CABLES2
FTL ZFP14 SARNP NFKBIB PEX1 MRE11 VRK1 RWDD2A HNRNPA0 PFKFB4 ESRP1 LCORL PER2 TTLL1 FLAD1 UBE2R2 PRPSAP2 H2AC19 TUBA1B ZHX2 GABPB1 ZNF225 BLOC1S3 SERTAD1 CREB3L2
FCHO1 OTUB1 ZBED11 TAF12 B2M CACFD1 ZNF608 CADM1 C1GALT1 RPS29 WWP1 CSTF1 PPFIA1 AP4M1 PDIA4 TCEA1 TRA2B SDAD1 RBP5 HOXA7 SRSF8 STEAP1 SUCO MBNL1 TK1
ZCWPW1 GZF1 HMMR KAT5 ONECUT2 NFATC4 THAP2 VPS26C COX14 DNAH5 FRAS1 COPE TASOR LRRC56 PCBP2 BAG6 SKA2 ABTB2 GOLPH3L SLC34A3 EIF1AD RPL7 MACROD1 FRYL GMCL1
VPS51 ANKS1B TXNRD1 GSTA4 JPT1 AHCY TES LEO1 ZDHHC24 OSBPL2 SDR39U1 DSCC1 YIF1B MAL2 COPRS RRM2B ARL5A BLCAP COPS4 CLASRP NEDD9 H2BC7 TM7SF2 LACTB2 EIF5
CFAP410 PHLPP1 GAR1 DBN1 AHNAK COL18A1 SP2 STBD1 ZBTB10 NARS1 SLC25A39 ZNF486 METTL21A ZRANB2 CHD6 CLPB NUMA1 FKBP2 TENT5B ATG2A TFR2 ELF3 UBB DMRT2 ADAMTS3
CLASP1 PLPP5 SLC25A28 VAT1 CA13 GSK3A MTIF3 FIBP TYW1 SFI1 CATSPERZ ZHX1 OXR1 MAP3K3 VMAC SORBS2 SS18L2 SH2B1 LRCH4 ST3GAL3 NECTIN2 KCNAB2 CCDC28B DHRS13 PNN
TTI2 SYVN1 REXO1 PC PHF12 PTBP1 KLRK1 RAD52 H4C5 SLC35A5 H2BC21 KCTD7 MAEA PCNX3 NAB1 RBM43 PRRC2A HSPA8 GPAT3 DDA1 KMT2A EGLN3 LDHA PRR13 ZCRB1
PEX11B TRMT13 RASSF3 WWC2 ETFBKMT KBTBD11 ACACA PAFAH1B1 USP11 EIF3F LPCAT3 FAM219A MRPL1 HES5 CHEK1 SLC1A5 ALDH7A1 TOM1L2 UTP3 NUDT3 PANK4 ANKRD10 HOXC12 PCDH8 GALNT18
HNRNPR PIN1 STAM2 THRA NDUFS8 OAZ2 NDRG1 MED19 C1QTNF9 ZFHX4 STXBP4 ARRDC4 ZNF709 ABHD2 NIPAL3 IPO11 GOT1 TSPAN31 ZFP82 RMND5B PALM2AKAP2 UBE2E2 DLX1 DOP1B ZNF687
EHD1 KATNAL1 RPL41 PIGM DNAAF2 PANX1 SMNDC1 ZBTB5 LNX1 ATP5MF ECT2 UBC BRD8 COMMD7 PTPN23 TRAF3IP2 SNRPA1 MPPED1 ADARB1 GLRX5 LZTS2 PRR15L JAG2 LRP6 DIXDC1
BCL2L1 RNF19A ZNF586 HMGA1 ADNP NFE2L1 H2AC20 TRIM52 DHCR7 H2AC7 NDUFV1 TMEM245 ZNF143 SLX4IP IFNGR2 LRP12 KLC3 ANAPC15 EGLN2 GART NUMB MPV17L2 RPL27A H2BC3 EIF3E
WDR74 DPP3 SSU72 MNT ING1 TRIM23 WBP2 CENPQ RGS9 AFG1L RCE1 MYT1 ZC3H6 DMRTA1 LGALS12 PARP16 ADNP2 PHF21B MSX2 TTC8 ZBTB4 ITPR3 RFPL2 STX18 TDP1
BMP2K LTA4H AFP PIM2 TTK FBRS DNAJC19 NAB2 GSTP1 TAOK1 RPL22L1 MACO1 TMEM260 INTS7 TBC1D10B DDX49 UBA1 HMG20B SPTBN4 STRAP YTHDC1 ARIH1 TUT1 MOCOS TBC1D2B
TSPAN9 RMDN1 FGFR1 RHBDD2 HMGN4 OPA3 H2AC12 ATP5MC1 H2AC17 POLR1A H2AC4 DLX5 GTPBP1 RPS12 TMUB2 SDCBP2 FIS1 HNF1B MAF PPFIBP1 CALR ERBB3 ARPC5 SEC23B TAX1BP3
MGAT1 REL DBF4 EGR2 G3BP1 SH3GL3 DVL1 COXFA4L2 SMYD2 PRMT1 RAB1B SSBP1 COX6A1 H2BC13 PPP1R11 UBR4 CCDC61 FABP7 ADRM1 AFTPH DGCR6L DUSP6 ARMH4 KYAT3 NINL
ZNF575 PKIA EFR3B H4C8 AMOTL1 TRMT2A MTBP RPL9 ORC5 NOTCH2NLA SP1 ZNF652 TMED4 SLC35F2 MUS81 ATP6V1C2 SKI VEGFB OLFM1 HACD2 RAB35 MEF2D NAA40 SCAF1 ARHGAP10
CCDC107 CEP170B TMEM39B RBM23 TOPORS CNOT8 RBSN RHOT1 BAZ1B ETV5 H2BC14 LIG3 SHF ID4 GABRB3 KLLN IER2 NOTCH1 NOL6 RP9 ZIM2 H1-4 WDCP ANXA5 GATAD2B
LIPG HOXC9 ANKRD17 TSLIG3B ZBTB8A HNRNPUL1 CCSER2 ABHD16A SLC25A38 CDK2AP2 ASPM DNAJC4 RC3H2 ILRUN MAF1 TMEM248 PLCB3 CDK12 TEDC1 CDC42EP2 SQSTM1 PRDM10 STAT3 ARHGEF26 POLG
COQ5 NIPBL MED16 ZC3H14 TIGD3 BRMS1 NEUROG2 NEK8 SNTB2 H2BC18 HEY1 CCNI DCUN1D5 PMVK TOP1 DDX46 ATF7 UBTF CDV3 RPS11 PYGO2 SMAD2 MRPS18B CYB5A RGL2
MRNIP UBE2S ZNF384 TIPRL GABPA MEIG1 BAZ2A ISL2 OCEL1 CLCN3 ADAR SLC35G6 MKI67 DDX59 TEF HMG20A FEZ1 ZNF786 SNX15 TSFM UBE2J2 CCDC174 CDC45 SHB NDUFC2
ACTA2 CYP3A43 POLDIP3 CCN3 H2AZ2 OTUD3 PLVAP CNOT12 ZFYVE26 CBLL1 FOS PPARGC1B MPZL1 SIRT4 YBX3 PLEC RBM4 FLNB TMEM218 DENND4A CASP8AP2 NLK HS3ST3B1 TTC23 HECTD2
H2BC12 PAWR ATL3 MED30 VPS26A TRERF1 FIZ1 PPP1R14B GPR37 ATG4C PLCD3 ZBTB7B LSM4 ELOC G0S2 DNAH14 TRPT1 GRWD1 TTC3 SHARPIN DIAPH1 NWD1 FAM117A REXO2 MESP1
ZBTB3 PRDX5 GRK6 KDM4C TEAD4 OPHN1 H3-3B EN2 MRPS35 ZNF184 TSC1 NBAS SLC35B4 BHLHE40 H2BC15 ZNF428 XPO7 PAK4 RPS6KA4 H2AC14 NADSYN1 ADAMTS1 E2F3 ACBD4 PPP1R15B
POLM TSLIG1 PARP2 MED29 SWT1 AKT1S1 DZANK1 P2RX3 TP53INP2 HEXIM2 PLEKHB2 APOBEC3F SACM1L KIF24 RPRD2 ARRDC3 HSPA9 RPS6KA2 SNX16 TMEM41A KHSRP ABCA7 OGDH U2AF1L4 ZC3H3
UBR7 CAMTA1 SNED1 FDXR ASPH WASF2 CREB3L1 CBX8 ESRRA DPM2 CAPZA2 FAM222B ZDHHC6 DPY19L2 LRP1 MARK2 POLR2K CAMK2B ERCC1 FBXO24 NXPH4 ZNRD2 CPEB3 CFAP58 APH1A
MSANTD4 ELL ZNF628 PPM1B MYC PDE4DIP HSPE1 COL6A1 CASC3 RNF44 KPNA3 SPINDOC SPATS2L EHF PPP1CA STAU1 PLAAT3 LUC7L2 RPS10 NUDCD3 ATAD2 ZNF345 SAP30 YTHDF3 LIN37
HTRA2 NSD3 RFX7 EDARADD TMEM43 NAALAD2 KMT5B DDAH2
